NEUROD6 (neuronal differentiation 6)
Homo sapiens, ChEA3 tissue library, heart

Content: genes co-expressed with the factor in samples of this tissue

Co-expressed genes (300):
RP11-432M8.2, RP11-432M8.5, USP17L16P, ZNF965P, RP11-393N4.1, RP3-510O8.3, THUMPD1P1, DUX4L7, PRAMEF32P, RPL23AP62, DUX4L18, RP11-151H2.1, AE000660.4, FKBP4P7, FAM197Y4, SPATA31D2P, AC103563.6, GAGE12H, IGKV2-10, OR10Z1, OR1D2, RARRES2P9, RP11-163O19.11, RP5-905H7.6, RPS3AP17,
SPRR4, TSPY25P, ZNF734P, RP11-10F11.3, RAB28P1, OR2T11, RBMY1F, AF003529.2, FRG2HP, RP11-415H23.4, CENPUP1, LCE1B, CEACAMP4, CYP11B2, RP11-312J18.7, BCRP5, RBM22P6, KRTAP21-4P, CH17-128G5.1, KRT28, CDY1, BSPH1, RP11-554D14.5, RP11-216M21.9, PABPC1P9,
MED15P7, OR4G11P, RP11-357J22.1, KNCN, OR52K1, RP11-174E22.2, CTD-2557P19.4, RP11-159K7.1, ELK2AP, SPO11, RPS3AP9, FEM1AP3, AC012493.1, KRTAP4-7, RP11-5A11.1, RP11-444B24.2, TAAR5, OR2T12, NPAP1P6, OR1G1, SLC29A4P1, CTC-459F4.7, HMGB1P36, MS4A13, OR7E111P,
POM121L3P, DSCR4, RP5-1053E7.2, TRIM77BP, RP11-556I14.3, PRR30, C1QL1P1, CTD-2358C21.2, MSANTD2P1, RFPL4AP7, RP11-432M8.6, RP11-536C10.10, RP11-643N23.1, RP5-964H19.2, ZACNP1, OR5BL1P, CTB-47B8.4, CST9LP1, GPR6, RP11-59E19.3, CST8, RP11-321E2.2, OR52J1P, TAS1R2, ANKRD54P1,
MRE11P1, VN2R9P, ADAM24P, RP11-5P18.11, OR1D4, RP11-1003J3.1, IGHVIII-20-2, OR8G7P, MTND6P24, DUX4L45, AC007326.9, KRT25, SLC7A15P, BSX, CTD-2266L18.1, OR4D6, VDAC2P1, RP11-304C12.4, DEFB118, OR8B3, RP11-10A14.8, IFNL2, SNX33P1, VN1R32P, NUP210P1,
RP11-986E7.2, OR4Q2, CR769776.3, RP4-614C10.5, AARS1P1, AC009965.1, AC124944.4, AF254982.2, AP000244.11, CDY6P, CFTRP3, CH17-132F21.4, CST2P1, CTD-2011G17.1, CTD-2535P7.2, CTD-3020H12.3, CYCSP22, CYP2C61P, GU182353.1, IGHV3OR16-10, IGLVVI-25-1, KRT128P, KRTAP8-3P, MED28P4, MTCYBP5,
NPS, OR10T2, OR4K5, OR52J3, OR5BN1P, OR7G3, OR8U1, PIGPP4, POU5F1P7, PPIAP17, PRR21, RBM22P7, RP1-90J4.2, RP11-1137G4.4, RP11-113D6.3, RP11-154D9.1, RP11-163O19.10, RP11-281H11.2, RP11-285A15.1, RP11-296L20.1, RP11-323K10.1, RP11-344A7.1, RP11-407A16.8, RP11-44K6.5, RP11-488I4.2,
RP11-528M18.3, RP11-536C10.21, RP11-589M2.1, RP11-726G23.6, RP11-796L2.1, RP11-80F22.16, RP13-643D4.1, RP3-357I16.1, RPS29P24, RPS29P25, TRIM60P16, VENTXP2, XXBAC-BPG13B8.11, AC073464.6, DEFA7P, IGHV3-29, RP11-408E5.6, CTD-2336O2.2, AC062022.1, AC112719.1, RP11-492C2.1, RAB28P3, RP11-740C1.2, RP3-358H7.1, RP3-431P23.2,
SLC20A1P3, UBE2D3P4, WASF5P, AC003958.6, LRRC34P1, RP11-1079J22.1, ACTR3BP5, OR4F6, OR7E160P, RP11-715F10.6, RP3-455E7.1, RP11-56P9.6, GAPDHP53, PRAMEF22, RPSAP35, RP11-10A7.1, IGFL1P2, KATNBL1P4, ELL2P3, RP1-152L7.9, KRTAP4-5, OR4K3, ACTR3BP1, OR4A50P, DEFB126,
FTLP19, RP11-222O23.1, ZNF101P1, XGY1, CTD-2026D23.1, RP3-378P9.2, RP11-559N14.6, RP3-416J7.1, FKBP4P8, RP11-12N13.2, ANHX, CTD-2351A8.1, RP11-108N13.1, ZCCHC13, GUSBP12, RP11-197O8.1, RP11-33E15.1, RP11-745K9.2, TCP11X3P, RP11-223J15.2, LL22NC03-23C6.12, LL22NC03-30E12.11, AC009963.4, HNRNPRP2, RP11-535I24.2,
OR1I1, RCC2P2, RAB9BP1, PGBD4P2, RP1-151B14.9, IGLVI-56, VN1R35P, CPXCR1, MTND2P6, RPS6P23, PIEZO1P2, NACAP6, OR5J1P, MED15P5, NMNAT1P2, RP11-638D14.1, IZUMO3, FMO11P, RP11-368E13.1, RP11-600G3.1, RP11-536C10.20, NOTCH2P1, AJ239321.3, REXO1L3P, SGO1P2,
OR6C72P, RBMY2EP, BIRC8, SPATA31E3P, AC003045.1, MRPL57P6, RP11-358N4.6, RP11-18B16.1, NTF6A, RP11-587P21.1, HMGB1P42, AC010468.3, CH17-38B12.4, RP11-395B20.2, USP9YP26, RP11-467L19.6, RPS17P17, RPL5P2, MARK2P11, OR14I1, TEX13A, RP11-829H16.1, RP11-570J4.2, VN1R92P, FAM90A10
